# ZIM2 (zinc finger imprinted 2)

Organism: Homo sapiens
Source: ChEA3 tissue library, osteoblast
Content: genes co-expressed with the factor in samples of this tissue

Co-expressed genes (300):
SNRPCP13, SETP11, KCNG1, TUBB2A, MICALL1, RP11-874G11.1, CREB3L1, SLC27A4, C17orf100, AC090958.1, FSCN1, KRT8P1, FHL3, UGT1A12P, CDR2L, SUMO2P13, CEP41, KCTD15, PRMT2IP, RP11-597A11.3, MEX3B, FGFRL1, RP11-129O7.2, CTC-756D1.1, SLC25A1P5,
RP11-281O15.7, CDC42EP1, VN1R20P, H1-9P, PREB, EDA, TAGLN, NACAD, POLR3H, PDCD11, CCNJL, SPZ1, SRSF9P1, ACTN1, GAREM2, TMEM268, AC017080.1, CTD-2269E23.4, CTD-3066C23.1, OR9M1P, TMEM207, ZNF736P11Y, IGKV1D-35, CTD-2367A17.1, RP11-529K1.3,
NECTIN1, TAS2R60, DUX4L46, PKP1, RP11-214K3.25, CTD-2197M16.1, RP11-439I14.3, RP11-492C2.1, RP11-548K12.5, RP11-712C7.2, BEND3, TUBB3, H3P6, ZNF469, RP11-1085N6.1, MT1CP, HNRNPCP1, CPNE4, OR5M11, AC098592.7, PRYP6, ADAMTS4, SLC38A12, YARS1, AC094019.4,
BHLHA15, NXN, AC006987.4, RPL21P50, COX10, TIMM44, RP11-31H5.1, RPL23AP76, EYA2, NFATC2, ERFE, TMEM109, ERG, GLI1, SNAPC2, NUDT10, HSPA8P4, SELENOWP1, BPI, DIRAS3, AC005741.2, SSC4D, GNL3LP1, GLIPR2, PPRC1,
CSMD2, RP11-237P21.1, POLR3D, LINC02693, ZBED4, HYOU1, RP11-298C3.2, SH3PXD2B, BDH2P1, RP13-228J13.5, URB2, ELN, RP11-576C12.1, R3HDM4, COL5A3, CHST6, GPC1, RP11-51F16.9, PLEKHO1, MSN, LL0XNC01-73E8.1, SLC35A4, RRBP1, CHSY3, TGFB1I1,
RHOC, RP11-79D8.2, PUM3, ISG20L2, FAM222A, WDR4, MAMLD1, DIRAS1, TGIF2-RAB5IF, AC115115.4, ARHGAP42, DES, NFYA, KMT5A, DACT1, BCL11A, SRPRB, YIF1A, SLC25A15, AIMP2, OR1N1, WDR1, PIGW, NPAS4, KRT75,
WDR88, SLC7A1, ARHGEF2, ST6GALNAC4, HMGN3P1, DIP2C, TLN1, LL0XNC01-240C2.1, MSTO1, CAP1, CSRP1, PTTG2, BX842568.2, CSNK2A3, ELOVL1, HIRA, NOTCH3, AKAP1, BNIP3P17, SPDYE12, SERINC4, ABCF2, FAM78B, RP11-27I1.6, RP11-119D9.4,
SLC35C1, POP1, DGCR8, BACH2, YIF1B, TMSB4XP2, PCK2, SLC1A5, CTC-429P9.4, CHAC1, RP11-989E6.13, CHST10, ZNF821, OLFM2, OTUD7A, TFCP2, IPO4, CTD-2526A2.6, OPCML, POLR1G, E2F3, CH17-39B16.1, SP7, PJA1, CTD-2207O23.10,
SYT6, LTC4S, SEZ6L, B4GALT2, PPP1R8, ZNF532, PCBP4, HGH1, YWHAH, NUDT19P4, CDK2AP2P2, KRT8P14, RP11-562A8.1, MMP17, DUSP16, HNRNPUP1, HPDL, AC011043.1, FAM236A, DDX31, FAT1P1, TBC1D10A, KRT4, KIF21B, C4BPA,
TPM3P4, RIOX2, CARMIL2, VASP, MTHFD2, SPDYE15, DOP1B, SLC1A4, RNF4, SERPINH1, CCM2, TEAD2, RP5-875O13.7, ASNSP6, RAB6C, CAMSAP1, FAM27E3, CNN3, NACAP5, SNAI2, LIG3, FAM25BP, SLC35B1, VPS4A, YRDC,
RP11-1012A1.10, WBP1LP2, CTA-253N17.1, RP11-248J23.5, RNF216, RP11-632K20.8, XPO6, TUBA1A, SOX11, NCOA5, VARS1, ELAC1, C1QTNF5, PLD4, CTC-454I21.3, LZTS1, STK32B, BICD2, SCT, AC112497.1, BCAR3, SLAMF1, RP11-332P22.2, ENAH, PYCR1,
RP11-524C21.1, TUBB8P9, DDX21, AP2M1, OSBPL6, SRF, GRIK4, OGFOD1, CORO1A, C6orf47, SPRYD3, WSB2, MTND5P18, ARSJ, ADAT1, HOMER2, ADAMTS2, KITLG, SGPL1, TMEM92, ATOH8, SRM, ISY1-RAB43, RPSAP70, EIF4G1
